Organism: Homo sapiens
Source: Enrichr library Orphanet Augmented 2021
Set type: genes associated with a disease
Resource: http://www.orphadata.org/

Genes (101):
- ADAM15 (ADAM metallopeptidase domain 15)
- AGRN (agrin)
- AP1M2 (adaptor related protein complex 1 subunit mu 2)
- ARHGEF16 (Rho guanine nucleotide exchange factor 16)
- B3GNT3 (UDP-GlcNAc:betaGal beta-1,3-N-acetylglucosaminyltransferase 3)
- BCAM (basal cell adhesion molecule (Lutheran blood group))
- C11orf52 (chromosome 11 open reading frame 52)
- C19orf33 (chromosome 19 open reading frame 33)
- C1orf116 (chromosome 1 open reading frame 116)
- C1orf226 (chromosome 1 open reading frame 226)
- CAMSAP3 (calmodulin regulated spectrin associated protein family member 3)
- CASKIN2 (CASK interacting protein 2)
- CBLC (Cbl proto-oncogene C)
- CD24 (CD24 molecule)
- CDC42BPG (CDC42 binding protein kinase gamma)
- CDC42EP4 (CDC42 effector protein 4)
- CELSR1 (cadherin EGF LAG seven-pass G-type receptor 1)
- CLDN3 (claudin 3)
- CLDN4 (claudin 4)
- CLDN7 (claudin 7)
- CNKSR1 (connector enhancer of kinase suppressor of Ras 1)
- CNOT12 (CCR4-NOT transcription complex subunit 12)
- CRACR2B (calcium release activated channel regulator 2B)
- CTNND1 (catenin delta 1)
- DDR1 (discoidin domain receptor tyrosine kinase 1)
- DOCK6 (dedicator of cytokinesis 6)
- DSG2 (desmoglein 2)
- DSP (desmoplakin)
- EFNA1 (ephrin A1)
- ELF3 (E74 like ETS transcription factor 3)
- ENTPD2 (ectonucleoside triphosphate diphosphohydrolase 2)
- EPCAM (epithelial cell adhesion molecule)
- EPHA2 (EPH receptor A2)
- EPHB4 (EPH receptor B4)
- EPN3 (epsin 3)
- EPPK1 (epiplakin 1)
- EPS8L1 (EPS8 signaling adaptor L1)
- EPS8L2 (EPS8 signaling adaptor L2)
- ERBB2 (erb-b2 receptor tyrosine kinase 2)
- ESRP1 (epithelial splicing regulatory protein 1)
- ESRP2 (epithelial splicing regulatory protein 2)
- EVPL (envoplakin)
- GJB3 (gap junction protein beta 3)
- GPRC5C (G protein-coupled receptor class C group 5 member C)
- GRB7 (growth factor receptor bound protein 7)
- GRHL3 (grainyhead like transcription factor 3)
- HSD11B2 (hydroxysteroid 11-beta dehydrogenase 2)
- IRF6 (interferon regulatory factor 6)
- ITGB4 (integrin subunit beta 4)
- JAG2 (jagged canonical Notch ligand 2)
- JUP (junction plakoglobin)
- KRT18 (keratin 18)
- KRT19 (keratin 19)
- KRT8 (keratin 8)
- LAD1 (ladinin 1)
- LAMA5 (laminin subunit alpha 5)
- LAMB2 (laminin subunit beta 2)
- LRP5 (LDL receptor related protein 5)
- MAL2 (mal, T cell differentiation protein 2)
- MAPK15 (mitogen-activated protein kinase 15)
- MISP (mitotic spindle positioning)
- MMP15 (matrix metallopeptidase 15)
- MST1R (macrophage stimulating 1 receptor)
- NECTIN2 (nectin cell adhesion molecule 2)
- NHSL3 (NHS like 3)
- NR2F6 (nuclear receptor subfamily 2 group F member 6)
- NRARP (NOTCH regulated ankyrin repeat protein)
- OVOL1 (ovo like transcriptional repressor 1)
- OVOL2 (ovo like zinc finger 2)
- PCDH1 (protocadherin 1)
- PKP3 (plakophilin 3)
- PLXNB1 (plexin B1)
- PLXNB2 (plexin B2)
- PPL (periplakin)
- PRR15 (proline rich 15)
- PRRG2 (proline rich and Gla domain 2)
- PRSS22 (serine protease 22)
- PRSS8 (serine protease 8)
- PTPRF (protein tyrosine phosphatase receptor type F)
- RAB25 (RAB25, member RAS oncogene family)
- RBBP8NL (RBBP8 N-terminal like)
- RHBDF1 (rhomboid 5 homolog 1)
- RHOD (ras homolog family member D)
- RHOV (ras homolog family member V)
- S100A14 (S100 calcium binding protein A14)
- SACK1B (scaffolding CK1 anchoring protein B)
- SACK1H (scaffolding CK1 anchoring protein H)
- SCNN1A (sodium channel epithelial 1 subunit alpha)
- SDC1 (syndecan 1)
- SEMA3F (semaphorin 3F)
- SERINC2 (serine incorporator 2)
- SFN (stratifin)
- SOWAHB (sosondowah ankyrin repeat domain family member B)
- SP6 (Sp6 transcription factor)
- SPINT1 (serine peptidase inhibitor, Kunitz type 1)
- ST14 (ST14 transmembrane serine protease matriptase)
- TACSTD2 (tumor associated calcium signal transducer 2)
- TEAD3 (TEA domain transcription factor 3)
- TMEM125 (transmembrane protein 125)
- TRIM29 (tripartite motif containing 29)
- VWA1 (von Willebrand factor A domain containing 1)

Gene list: Naxos disease ORPHA:34217
